Organism: Homo sapiens
Source: miEAA, NPInter mature

microRNAs (174):
hsa-miR-3147, hsa-miR-4255, hsa-miR-4644, hsa-miR-491-3p, hsa-miR-513a-3p, hsa-miR-522-3p, hsa-miR-574-3p, hsa-miR-421, hsa-miR-1321, hsa-miR-581, hsa-miR-122-3p, hsa-miR-7-2-3p, hsa-miR-128-3p, hsa-miR-570-3p, hsa-miR-362-3p, hsa-miR-301a-3p, hsa-miR-19a-3p, hsa-miR-588, hsa-miR-20a-3p, hsa-miR-9-3p, hsa-miR-579-3p, hsa-miR-650, hsa-miR-3065-3p, hsa-miR-664a-3p, hsa-miR-3130-3p,
hsa-miR-299-3p, hsa-miR-2276-3p, hsa-miR-518a-3p, hsa-miR-433-3p, hsa-miR-3166, hsa-miR-548e-3p, hsa-miR-544b, hsa-miR-603, hsa-miR-3173-3p, hsa-miR-181d-5p, hsa-miR-214-3p, hsa-miR-3187-3p, hsa-miR-548m, hsa-miR-922, hsa-miR-329-3p, hsa-miR-507, hsa-miR-28-3p, hsa-miR-3121-3p, hsa-miR-302a-3p, hsa-miR-633, hsa-miR-4311, hsa-miR-601, hsa-miR-186-3p, hsa-miR-527, hsa-miR-3196,
hsa-miR-208b-3p, hsa-miR-135a-5p, hsa-miR-612, hsa-miR-493-3p, hsa-miR-4252, hsa-miR-96-3p, hsa-miR-205-3p, hsa-miR-31-3p, hsa-miR-583, hsa-miR-130a-3p, hsa-miR-21-3p, hsa-miR-1200, hsa-miR-2052, hsa-miR-4295, hsa-miR-3119, hsa-miR-181a-3p, hsa-miR-1827, hsa-miR-502-3p, hsa-miR-224-3p, hsa-miR-3149, hsa-miR-578, hsa-miR-1304-5p, hsa-miR-892b, hsa-miR-149-3p, hsa-miR-497-3p,
hsa-miR-517c-3p, hsa-miR-3666, hsa-miR-106a-3p, hsa-miR-300, hsa-miR-744-3p, hsa-miR-1276, hsa-miR-589-3p, hsa-miR-586, hsa-miR-346, hsa-miR-541-3p, hsa-miR-634, hsa-miR-4303, hsa-miR-1914-3p, hsa-miR-101-3p, hsa-miR-24-2-5p, hsa-miR-181c-3p, hsa-miR-3117-3p, hsa-miR-1267, hsa-miR-331-3p, hsa-miR-548p, hsa-miR-30b-3p, hsa-miR-335-3p, hsa-miR-501-3p, hsa-miR-3168, hsa-miR-30c-1-3p,
hsa-miR-23b-3p, hsa-miR-208a-3p, hsa-miR-381-3p, hsa-miR-4266, hsa-miR-323a-3p, hsa-miR-557, hsa-miR-4282, hsa-miR-298, hsa-miR-148b-3p, hsa-miR-30e-3p, hsa-miR-891b, hsa-miR-3126-3p, hsa-miR-135b-3p, hsa-miR-181b-5p, hsa-miR-185-3p, hsa-miR-23a-3p, hsa-miR-223-3p, hsa-miR-4310, hsa-miR-576-3p, hsa-miR-4307, hsa-miR-150-3p, hsa-miR-4316, hsa-miR-23c, hsa-miR-1197, hsa-miR-4277,
hsa-miR-499a-3p, hsa-miR-2116-3p, hsa-miR-643, hsa-miR-563, hsa-miR-296-3p, hsa-miR-144-3p, hsa-miR-30d-3p, hsa-miR-130b-3p, hsa-miR-30a-3p, hsa-miR-1285-3p, hsa-miR-4326, hsa-miR-7-1-3p, hsa-miR-1303, hsa-miR-629-3p, hsa-miR-27b-3p, hsa-miR-1226-3p, hsa-miR-3145-3p, hsa-miR-548g-3p, hsa-miR-635, hsa-miR-216a-3p, hsa-miR-148a-3p, hsa-miR-548f-3p, hsa-miR-668-3p, hsa-miR-301b-3p, hsa-miR-624-3p,
hsa-miR-27a-3p, hsa-miR-140-3p, hsa-miR-4306, hsa-miR-378a-3p, hsa-miR-1228-3p, hsa-miR-4262, hsa-miR-2113, hsa-miR-942-5p, hsa-miR-544a, hsa-miR-548x-3p, hsa-miR-488-3p, hsa-miR-1294, hsa-miR-609, hsa-miR-548d-3p, hsa-miR-454-3p, hsa-miR-4328, hsa-miR-548a-3p, hsa-miR-582-3p, hsa-miR-338-3p, hsa-miR-450b-3p, hsa-miR-495-3p, hsa-miR-2278, hsa-miR-19b-1-5p, hsa-miR-590-3p

microRNA set: LONRF1
